# Stem cell, Small intestine

Organism: Mus musculus
Source: CellMarker 2.0
Tissue: Small intestine
Condition: normal

Marker genes (5):
- Olfm4 (olfactomedin 4): experiment (PMID 30664649); review (PMID 33930605)
- Lrig1 (leucine-rich repeats and immunoglobulin-like domains 1): review (PMID 33930605)
- Bmi1 (Bmi1 proto-oncogene, polycomb ring finger): review (PMID 33930605)
- Lgr5 (leucine rich repeat containing G protein coupled receptor 5): experiment (PMID 30664649); review (PMID 33930605)
- Axin2 (axin 2): experiment (PMID 30664649)

Cell Ontology: CL:0000034
Papers: Anti-LRP5/6 VHHs promote differentiation of Wnt-hypersensitive intestinal stem cells. Nature communications 2019 (PMID 30664649) | HER2 and APC Mutations Promote Altered Crypt-Villus Morphology and Marked Hyperplasia in the Intestinal Epithelium. Cellular and molecular gastroenterology and hepatology 2021 (PMID 33930605)
